GO term: neurohypophyseal hormone activity
Species: Xenopus tropicalis
Database: Gene Ontology annotations
Description: The action characteristic of a neurohypophyseal hormone, any of a family of structurally and functionally related nonapeptides that are synthesized as part of a larger precursor molecule comprising a signal peptide, the nonapeptide hormone, and a neurophysin.
Identifier: GO:0005185
Synonyms: neurohypophysial hormone activity
Parent terms: is a neuropeptide hormone activity
Aspect: molecular function
Evidence codes: IEA electronic annotation

Genes annotated directly (2):
- avp (arginine vasopressin): enables, IEA
- oxt (oxytocin/neurophysin I prepropeptide): enables, IEA
